# regulation of neurotransmitter secretion

Organism: Homo sapiens
Source: Harmonizome dataset GO Biological Process Annotations 2015
Set type: biological process

Any process that modulates the frequency, rate or extent of the regulated release of a neurotransmitter from a cell. (Gene Ontology, GO_0046928)

Genes (47):
- SNCA (synuclein alpha)
- DTNBP1 (dystrobrevin binding protein 1)
- STXBP1 (syntaxin binding protein 1)
- STX1B (syntaxin 1B)
- CHRNA3 (cholinergic receptor nicotinic alpha 3 subunit)
- RAB3GAP1 (RAB3 GTPase activating protein catalytic subunit 1)
- STX1A (syntaxin 1A)
- NAPA (NSF attachment protein alpha)
- UNC13B (unc-13 homolog B)
- CHRNB4 (cholinergic receptor nicotinic beta 4 subunit)
- NLGN1 (neuroligin 1)
- RIMS4 (regulating synaptic membrane exocytosis 4)
- CACNA1A (calcium voltage-gated channel subunit alpha1 A)
- TACR2 (tachykinin receptor 2)
- UNC13A (unc-13 homolog A)
- PFN2 (profilin 2)
- MEF2C (myocyte enhancer factor 2C)
- CPLX3 (complexin 3)
- SNCAIP (synuclein alpha interacting protein)
- RAP1B (RAP1B, member of RAS oncogene family)
- BRAF (B-Raf proto-oncogene, serine/threonine kinase)
- DRD4 (dopamine receptor D4)
- RAB5A (RAB5A, member RAS oncogene family)
- NTRK2 (neurotrophic receptor tyrosine kinase 2)
- RAB3A (RAB3A, member RAS oncogene family)
- RIMS3 (regulating synaptic membrane exocytosis 3)
- KCNMB4 (potassium calcium-activated channel subfamily M regulatory beta subunit 4)
- HTR6 (5-hydroxytryptamine receptor 6)
- KCNC3 (potassium voltage-gated channel subfamily C member 3)
- CPLX4 (complexin 4)
- PRKN (parkin RBR E3 ubiquitin protein ligase)
- RAP1A (RAP1A, member of RAS oncogene family)
- GRIK5 (glutamate ionotropic receptor kainate type subunit 5)
- LRRK2 (leucine rich repeat kinase 2)
- HCRT (hypocretin neuropeptide precursor)
- SEPTIN5 (septin 5)
- CAMK2A (calcium/calmodulin dependent protein kinase II alpha)
- SPHK1 (sphingosine kinase 1)
- NGF (nerve growth factor)
- SLC30A1 (solute carrier family 30 member 1)
- GPER1 (G protein-coupled estrogen receptor 1)
- SYN1 (synapsin I)
- SYT11 (synaptotagmin 11)
- RIMS1 (regulating synaptic membrane exocytosis 1)
- NF1 (neurofibromin 1)
- SNCG (synuclein gamma)
- KCNC4 (potassium voltage-gated channel subfamily C member 4)

Link: http://amigo.geneontology.org/amigo/term/GO:0046928
